U4 snRNP
Gallus gallus, Gene Ontology annotations

A ribonucleoprotein complex that contains small nuclear RNA U4, a heptameric ring of Sm proteins, as well as several proteins that are unique to the U4 snRNP, most of which remain associated with the U4 snRNA both while the U4 snRNP is free or assembled into the U4/U6 snRNP or into a series of spliceosomal complexes.

Identifier: GO:0005687
Synonyms: snRNP U4
Parent terms: is a spliceosomal snRNP complex
Aspect: cellular component
Evidence codes: IBA biological aspect of ancestor; IEA electronic annotation; ISS sequence or structural similarity

Genes annotated directly (8):
- A0A8V0YUS2: part of, IBA
- SNRPF (small nuclear ribonucleoprotein polypeptide F): part of, IEA
- LOC112530002 (U4 spliceosomal RNA): part of, IEA
- SNRPGP15 (small nuclear ribonucleoprotein polypeptide G pseudogene 15): part of, IBA; IEA
- SNRPD3 (small nuclear ribonucleoprotein D3 polypeptide): part of, IBA
- SNRPE (small nuclear ribonucleoprotein polypeptide E): part of, ISS; IBA
- SNRPN (small nuclear ribonucleoprotein polypeptide N): part of, ISS; IBA; IEA
- SNRPD2 (small nuclear ribonucleoprotein D2 polypeptide): part of, IEA
